Organism: Homo sapiens
Source: miEAA, NPInter mature

microRNAs (29):
hsa-miR-130a-3p hsa-miR-144-3p hsa-miR-154-3p hsa-miR-186-3p hsa-miR-190a-5p hsa-miR-224-5p hsa-miR-23a-3p hsa-miR-23b-3p hsa-miR-23c hsa-miR-300 hsa-miR-3167 hsa-miR-342-3p hsa-miR-362-5p hsa-miR-374c-5p hsa-miR-379-3p hsa-miR-381-3p hsa-miR-4295 hsa-miR-454-3p hsa-miR-487a-3p hsa-miR-488-3p hsa-miR-494-3p hsa-miR-495-3p hsa-miR-500b-5p hsa-miR-539-3p hsa-miR-5688
hsa-miR-582-3p hsa-miR-655-3p hsa-miR-876-5p hsa-miR-9-5p

microRNA set: NONHSAG012953
